Organism: Mus musculus
Source: MSigDB 2026.2.Mm, GO biological process

Members (10):
Hoxc10, Olig3, Lhx3, Sertm2, Mnx1, Hoxd10, Isl2, Gli2, Lmo4, Isl1

Set: GOBP_SPINAL_CORD_MOTOR_NEURON_CELL_FATE_SPECIFICATION
spinal cord motor neuron cell fate specification
Exact source: GO:0021520
